AEBP2 (AE binding protein 2)
Homo sapiens, ChEA3 tissue library, lymphatic

Content: genes co-expressed with the factor in samples of this tissue

Co-expressed genes (300):
RPS7P11, PPP1R14D, CTD-2554C21.1, RP11-47G11.2, PAFAH1B1, PRMT3, CCDC27, PRSS27, MPP4, DORIP1, SETP5, IL6R, SCUBE2, MYCBPAP, ABC13-47656900H15.1, AP3B2, NIF3L1, CFAP157, EXD1, DSTYK, GRAMD4P3, EEF1A1P5, TLR8, EFL1P1, FSD2,
SLC36A1, ARSB, INKA2, AC007040.11, RP11-466F5.9, SOS2, RPS7P14, ALG9, RPS11P6, C19orf48P, CAPN7, MIGA1, AC020983.5, NCAPD2P1, NOL9, RP3-514P16.1, RP11-791G16.2, MAGED4, TMEM170B, MSNP1, RP11-510I21.1, RP11-514O12.4, RP11-428G5.4, CNN3P1, XXBAC-B562F10.12,
RP11-215G15.4, RP4-791C19.1, PABPC1P10, PTGES3P3, ZNF736P8Y, U91328.2, SLC25A6P6, TRAF6P1, PLPP2, IGHV3OR16-12, IGHV3-52, HNRNPA1P12, RPL21, RABGGTB, AP000721.4, SLC25A41, RP5-935K16.2, IGF1R, RP1-303A1.1, RP5-994D16.12, RP11-347H15.2, AC012066.1, RP11-51L5.7, RNF5P1, RP11-314A15.2,
ZGPAT, AC007041.2, RP11-435F17.1, AC016716.1, ARSG, TMEM107, CTAGE15, UFL1, PMS2P11, RARB, UBE2L5, JPH4, RP11-729L2.2, CXorf58, CUL3, NBPF17P, DDX10P2, TMPRSS12, CTD-2192J16.24, FBXW4P1, DMRTC1, ZBTB39, RPL12P8, CDC20P1, CDC5L,
ASB18, EFCAB10, CH507-42P11.1, TEX101, AC019070.1, CTB-134H23.2, EXTL3, CTD-2651B20.5, LIG4, RP5-994D16.11, RP11-1348G14.1, NPM1P14, GPR157, HMGN2P15, RANBP1, EIF2S3B, RP11-680E19.1, ZNF106, SERBP1P5, RP11-212P7.1, ZNF286A, NRADDP, KCNJ5-AS1, HSFX1, MS4A7,
ZMYM2, AC008268.2, RACK1, RPS10P3, PIPSL, NACC2, TAS2R64P, ASZ1, SIAE, ATP11C, BTBD7, IL5RA, RP11-231C18.3, ATP5MK, TRO, LURAP1, CTAGE8, DKC1, HES7, LRRC4, EIF4A2, PCARE, AGBL5, CHRNE, DNAJC13,
MBOAT4, UFSP1, DIPK2A, RP11-701H24.9, IGHV4-28, AC018755.16, TAF1D, SLC22A23, KCNJ14, MCEMP1, ARMC3, FAM27E3, IGHV3-72, CDNF, CCAR1, COX7C, STMND1, GAPDHP1, NDUFS7, GRK4, RPL21P122, C12orf57, CA14, GAPDHP68, SPAST,
RP11-210K20.6, RAB31, SCAND3, RNF39, ZNF101P2, AP002962.1, KREMEN1, CSKMT, AMIGO3, LAMA2, PIK3CA, YIPF6, ZNF326, KCNAB1, IGHV4-59, GNL3, DNAAF6, CIMAP1A, USP32, SORT1, PHB2, PLEKHA3P1, CAMKK1, SRP68, ZNF197,
HNRNPA3P4, FUNDC1, KRT42P, GOLGA8S, PTCHD4, UST, RP11-488C13.1, RP4-778K6.1, RP11-39C10.1, CDSN, WIZP1, GPR173, DMRTC1B, CTC1, CTB-52I2.4, UBAP2L, FGF22, MTND5P24, RP11-438L7.3, G6PC2, XXBAC-BPG541D20.6, MXRA5Y, KPNA4, AC005488.11, RP5-828K20.1,
RPL7P32, CCDC81, XXBAC-BCX360G3.2, XXBAC-BPG554J19.2, AC007229.3, CEP112, TAGLN2P1, RAB1C, CCDC38, RP11-613M10.9, RP11-177C12.1, KRT8P48, SYS1-DBNDD2, CTD-2319I12.10, VN1R2, HOXD4, RAB3D, PSTK, PGPEP1L, SLC49A4, NUS1P1, C1orf52, EMC3-AS1, AC069368.3, ENPEP,
PGR, ING1, RPRD2, AGBL3, NRL, SPATA20P1, AAK1, HRH4, PWWP2A, NPM1P33, AC233755.1, CDK18, KIF16B, RP11-104G3.7, RSPH4A, UBE2W, FOXK1, YY1, PDSS1, ADCY3, RP11-134E15.2, RPL5P4, SPRY3, JKAMP, CHGB,
TCEA1P4, NAA50, CNTN1, RHCE, MAP3K2, ATP8A2P2, NPR2, KATNAL1, CH17-64J14.4, RP1-232L22__B.1, CCDC74BP1, C1orf56, RP11-290L1.4, FBXW2, ERVFRD-3, SNX13, UTP14C, KIF3A, BLTP3A, LRPPRC, LIPN, TMEM64, PTPRK, CCNJ, ZNF564
